GO term: regulation of carbohydrate metabolic process
Species: Pseudomonas aeruginosa PAO1
Database: Gene Ontology annotations
Description: Any process that modulates the frequency, rate or extent of the chemical reactions and pathways involving carbohydrates.
Identifier: GO:0006109
Synonyms: regulation of carbohydrate metabolism
Parent terms: is a regulation of primary metabolic process
Regulates: regulates carbohydrate metabolic process
Child terms with annotated genes: regulation of glucose metabolic process (1); regulation of polysaccharide metabolic process (8); regulation of carbohydrate biosynthetic process (8)
Aspect: biological process
Evidence codes: IEA electronic annotation

Genes annotated directly (1):
- rsmA (carbon storage regulator): involved in, IEA

Complexes and other annotated entities (1):
- PAO1 regulatory RNA RsmZ: involved in, IEA

Further genes annotated to more specific terms (9):
- algU (RNA polymerase sigma factor AlgU)
- amrZ (alginate and motility regulator Z)
- glmR (GlmR transcriptional regulator)
- gntR (GntR family transcriptional regulator)
- mucA (sigma factor AlgU negative regulator MucA)
- mucB (sigma factor AlgU regulator MucB)
- mucC (positive regulator for alginate biosynthesis MucC)
- ostA (organic solvent tolerance protein OstA)
- PA1494 (hypothetical protein)
